Organism: Arabidopsis thaliana
Source: Gene Ontology annotations
Aspect: molecular function
Evidence codes: IEA electronic annotation

Genes annotated directly (3):
- ACP5 (acyl carrier protein 5): enables, IEA
- ACP3 (acyl carrier protein 3): enables, IEA
- ACP2 (acyl carrier protein 2): enables, IEA

GO term: phosphopantetheine binding
Binding to phosphopantetheine, the vitamin pantetheine 4'-(dihydrogen phosphate).
Identifier: GO:0031177
Parent terms: is a vitamin binding; is a anion binding; is a modified amino acid binding; is a sulfur compound binding
